# positive regulation of phosphatase activity

Organism: Mus musculus
Source: Gene Ontology annotations
Aspect: biological process
Evidence codes: ISO sequence orthology; ISS sequence or structural similarity

Any process that increases the rate or frequency of phosphatase activity. Phosphatases catalyze the hydrolysis of phosphoric monoesters, releasing inorganic phosphate.

Genes annotated directly (5):
- Chp2 (calcineurin-like EF hand protein 2): involved in, ISS; ISO
- Bmp2 (bone morphogenetic protein 2): acts upstream of or within, ISO PMID:9213002
- Rgn (regucalcin): involved in, ISO
- Rpl5 (ribosomal protein L5): involved in, ISO
- Mtmr9 (myotubularin related protein 9): involved in, ISO

Further genes annotated to more specific terms (2):
Itga2, Smad3

Identifier: GO:0010922
Parent terms: is a regulation of phosphatase activity; is a positive regulation of dephosphorylation; is a positive regulation of hydrolase activity
Child terms with annotated genes: positive regulation of alkaline phosphatase activity (2)
